# retrograde cargo receptor complex, Golgi to ER

Organism: Rattus norvegicus
Source: Gene Ontology annotations
Aspect: cellular component
Evidence codes: IEA electronic annotation; ISO sequence orthology

Cargo receptor complex that recognizes, binds and returns endoplasmic reticulum (ER) resident proteins that have trafficked to Golgi compartments. Targets proteins lacking the HDEL motif recognised by COPI-coated vesicles.

Genes annotated directly (2):
- Ergic3 (ERGIC and golgi 3): part of, IEA; ISO
- Ergic2 (ERGIC and golgi 2): part of, IEA; ISO

Identifier: GO:0061852
Synonyms: retrograde cargo receptor complex, Golgi to endoplasmic reticulum; retrograde receptor complex, Golgi to endoplasmic reticulum; retrograde receptor complex, Golgi to ER
Parent terms: is a cargo receptor complex
